Organism: Candida albicans SC5314
Source: Gene Ontology annotations
Aspect: biological process
Evidence codes: IBA biological aspect of ancestor

Genes annotated directly (1):
- URA5 (orotate phosphoribosyltransferase): involved in, IBA

Further genes annotated to more specific terms (2):
- CAALFM_C406860CA (cytidine deaminase)
- URA3 (orotidine-5'-phosphate decarboxylase)

GO term: pyrimidine ribonucleoside biosynthetic process
The chemical reactions and pathways resulting in the formation of any ribonucleoside, a nucleoside in which a pyrimidine base is linked to a ribose (beta-D-ribofuranose) molecule.
Identifier: GO:0046132
Synonyms: pyrimidine ribonucleoside anabolism; pyrimidine ribonucleoside biosynthesis; pyrimidine ribonucleoside formation; pyrimidine ribonucleoside synthesis
Parent terms: is a ribonucleoside biosynthetic process; is a pyrimidine ribonucleoside metabolic process; is a pyrimidine nucleoside biosynthetic process
Child terms with annotated genes: uridine biosynthetic process (2)
